Organism: Caenorhabditis elegans
Source: WormBase phenotype annotations

Genes whose perturbation gives this phenotype (1):
- gcy-1 (Receptor-type guanylate cyclase gcy-1): (allele) WBPaper00033467

Phenotype: potassium chemotaxis defective
Animals fail to exhibit the same taxis behavior as control animals in response to potassium. In C. elegans, this is characterized by the failure of the animals to move towards potassium.
Identifier: WBPhenotype:0001058
Parent terms: is a cation positive chemotaxis defective
